# Retinal dystrophy

Organism: Homo sapiens
Source: Human Phenotype Ontology gene annotations

Retinal dystrophy is an abnormality of the retina associated with a hereditary process. Retinal dystrophies are defined by their predominantly monogenic inheritance and they are frequently associated with loss or dysfunction of photoreceptor cells as a primary or secondary event.

Genes with this phenotype in their diseases (127):
- CILK1 (ciliogenesis associated kinase 1): Cranioectodermal dysplasia 6 (OMIM:621337, 2/5)
- CFAP410 (cilia and flagella associated protein 410): Retinal Dystrophy with or without Macular Staphyloma (OMIM:617547, 3/3)
- ERCC8 (ERCC excision repair 8, CSA ubiquitin ligase complex subunit): Cockayne syndrome type 3 (ORPHA:90324, very rare)
- POMT2 (protein O-mannosyltransferase 2): Walker-Warburg syndrome (ORPHA:899, very frequent)
- CEP120 (centrosomal protein 120): Joubert syndrome with ocular anomaly (ORPHA:220493, very frequent)
- SIX6 (SIX homeobox 6): colobomatous optic disc-macular atrophy-chorioretinopathy syndrome (OMIM:212550)
- OTX2 (orthodenticle homeobox 2): syndromic microphthalmia type 5 (OMIM:610125)
- TMEM231 (transmembrane protein 231): Joubert syndrome with oculorenal defect (ORPHA:2318, very frequent)
- SLC19A2 (solute carrier family 19 member 2): Thiamine-responsive megaloblastic anemia syndrome (ORPHA:49827, occasional)
- DDR2 (discoidin domain receptor tyrosine kinase 2): warburg-cinotti syndrome (OMIM:618175, 1/3)
- AHI1 (Abelson helper integration site 1): Joubert syndrome with ocular anomaly (ORPHA:220493, very frequent); Joubert syndrome 3 (OMIM:608629)
- BBIP1 (BBSome interacting protein 1): Bardet-Biedl syndrome 18 (OMIM:615995, 1/1); Bardet-Biedl syndrome (ORPHA:110, obligate)
- HCCS (holocytochrome c synthase): Microphthalmia with linear skin defects syndrome (ORPHA:2556, occasional)
- POMK (protein O-mannose kinase): Walker-Warburg syndrome (ORPHA:899, very frequent)
- UBAP1L (ubiquitin associated protein 1 like): Zeitz-Han retinal dystrophy (OMIM:621558, 2/2)
- RNU4ATAC (RNA, U4atac small nuclear): Roifman syndrome (ORPHA:353298, frequent); Roifman syndrome (OMIM:616651, 3/6)
- POMGNT2 (protein O-linked mannose N-acetylglucosaminyltransferase 2 (beta 1,4-)): Walker-Warburg syndrome (ORPHA:899, very frequent)
- SCAPER (S-phase cyclin A associated protein in the ER): Bardet-Biedl syndrome (ORPHA:110, obligate)
- HID1 (HID1 domain containing): developmental and epileptic encephalopathy 105 with hypopituitarism (OMIM:619983, 1/7)
- TMEM63B (transmembrane protein 63B): developmental and epileptic encephalopathy 118 (OMIM:621250, 1/1)
- IFT74 (intraflagellar transport 74): Bardet-Biedl syndrome (ORPHA:110, obligate)
- WDPCP (WD repeat containing planar cell polarity effector): Bardet-Biedl syndrome (ORPHA:110, obligate)
- LARGE1 (LARGE xylosyl- and glucuronyltransferase 1): Walker-Warburg syndrome (ORPHA:899, very frequent)
- PNPLA6 (patatin like domain 6, lysophospholipase): Boucher-Neuhauser syndrome (OMIM:215470)
- RBP4 (retinol binding protein 4): progressive retinal dystrophy due to retinol transport defect (OMIM:615147)
- ACO2 (aconitase 2): infantile cerebellar-retinal degeneration (OMIM:614559, 6/6)
- SH2B1 (SH2B adaptor protein 1): Distal 16p11.2 microdeletion syndrome (ORPHA:261222, very frequent)
- PEX6 (peroxisomal biogenesis factor 6): peroxisome biogenesis disorder 4B (OMIM:614863)
- RDH12 (retinol dehydrogenase 12): Leber congenital amaurosis 13 (OMIM:612712)
- ALMS1 (ALMS1 centrosome and basal body associated protein): Alström syndrome (ORPHA:64, very frequent)
- BBS9 (Bardet-Biedl syndrome 9): Bardet-Biedl syndrome (ORPHA:110, obligate)
- ARV1 (ARV1 fatty acid homeostasis modulator): developmental and epileptic encephalopathy, 38 (OMIM:617020, 1/1)
- BBS2 (Bardet-Biedl syndrome 2): Bardet-Biedl syndrome (ORPHA:110, obligate)
- WDR19 (WD repeat domain 19): Senior-Loken syndrome 8 (OMIM:616307, 1/4); Senior-Loken syndrome (ORPHA:3156, very frequent)
- COX7B (cytochrome c oxidase subunit 7B): Microphthalmia with linear skin defects syndrome (ORPHA:2556, occasional)
- PIGA (phosphatidylinositol glycan anchor biosynthesis class A): multiple congenital anomalies-hypotonia-seizures syndrome 2 (OMIM:300868, 1/1)
- TUBGCP6 (tubulin gamma complex component 6): microcephaly and chorioretinopathy 1 (OMIM:251270)
- CEP164 (centrosomal protein 164): Senior-Loken syndrome (ORPHA:3156, very frequent)
- COL4A1 (collagen type IV alpha 1 chain): Walker-Warburg syndrome (ORPHA:899, very frequent)
- NDUFB11 (NADH:ubiquinone oxidoreductase subunit B11): Microphthalmia with linear skin defects syndrome (ORPHA:2556, occasional)
- SDCCAG8 (SHH signaling and ciliogenesis regulator SDCCAG8): Bardet-Biedl syndrome (ORPHA:110, obligate); Senior-Loken syndrome (ORPHA:3156, very frequent)
- TMEM216 (transmembrane protein 216): Joubert syndrome 2 (OMIM:608091); Joubert syndrome with oculorenal defect (ORPHA:2318, very frequent)
- TRIM32 (tripartite motif containing 32): Bardet-Biedl syndrome (ORPHA:110, obligate)
- SCLT1 (sodium channel and clathrin linker 1): Bardet-Biedl syndrome (ORPHA:110, obligate)
- RCBTB1 (RCC1 and BTB domain containing protein 1): RCBTB1-related retinopathy (OMIM:617175, 6/6)
- IQCB1 (IQ motif containing B1): Senior-Loken syndrome (ORPHA:3156, very frequent)
- ITM2B (integral membrane protein 2B): retinal dystrophy with inner retinal dysfunction and ganglion cell anomalies (OMIM:616079)
- BBS10 (Bardet-Biedl syndrome 10): Bardet-Biedl syndrome (ORPHA:110, obligate); Bardet-Biedl syndrome 10 (OMIM:615987, 1/1)
- ARL6 (ARF like GTPase 6): Bardet-Biedl syndrome 1 (OMIM:209900); Bardet-Biedl syndrome (ORPHA:110, obligate)
- EXOSC3 (exosome component 3): pontocerebellar hypoplasia type 1B (OMIM:614678, occasional)
- LAMA1 (laminin subunit alpha 1): ataxia - intellectual disability - oculomotor apraxia - cerebellar cysts syndrome (OMIM:615960); Ataxia-intellectual disability-oculomotor apraxia-cerebellar cysts syndrome (ORPHA:370022, occasional)
- FKTN (fukutin): Walker-Warburg syndrome (ORPHA:899, very frequent)
- MKKS (MKKS centrosomal shuttling protein): Bardet-Biedl syndrome (ORPHA:110, obligate)
- ZNF423 (zinc finger protein 423): Joubert syndrome with oculorenal defect (ORPHA:2318, very frequent)
- NPHP4 (nephrocystin 4): Senior-Loken syndrome (ORPHA:3156, very frequent)
- FDXR (ferredoxin reductase): multiple mitochondrial dysfunctions syndrome 9B (OMIM:620887, 1/1)
- KIF11 (kinesin family member 11): Microcephaly-chorioretinopathy-lymphedema syndrome (ORPHA:2526, occasional)
- HACE1 (HECT domain and ankyrin repeat containing E3 ubiquitin protein ligase 1): Spastic paraplegia-severe developmental delay-epilepsy syndrome (ORPHA:464282, frequent); spastic paraplegia-severe developmental delay-epilepsy syndrome (OMIM:616756)
- CRPPA (CDP-L-ribitol pyrophosphorylase A): Walker-Warburg syndrome (ORPHA:899, very frequent)
- RDH11 (retinol dehydrogenase 11): retinitis pigmentosa-juvenile cataract-short stature-intellectual disability syndrome (OMIM:616108, 3/3)
- POMGNT1 (protein O-linked mannose N-acetylglucosaminyltransferase 1 (beta 1,2-)): Walker-Warburg syndrome (ORPHA:899, very frequent)
- CC2D2A (coiled-coil and C2 domain containing 2A): Joubert syndrome with oculorenal defect (ORPHA:2318, very frequent); Joubert syndrome 9 (OMIM:612285, 2/20)
- IFT27 (intraflagellar transport 27): Bardet-Biedl syndrome (ORPHA:110, obligate)
- PRPS1 (phosphoribosyl pyrophosphate synthetase 1): X-linked intellectual disability-limb spasticity-retinal dystrophy-arginine vasopressin deficiency (ORPHA:423479, frequent)
- LRAT (lecithin retinol acyltransferase): Leber congenital amaurosis 14 (OMIM:613341)
- PGK1 (phosphoglycerate kinase 1): Glycogen storage disease due to phosphoglycerate kinase 1 deficiency (ORPHA:713, very rare); glycogen storage disease due to phosphoglycerate kinase 1 deficiency (OMIM:300653, occasional)
- CCDC28B (coiled-coil domain containing 28B): Bardet-Biedl syndrome 1 (OMIM:209900)
- INVS (inversin): Senior-Loken syndrome (ORPHA:3156, very frequent)
- IFT122 (intraflagellar transport 122): cranioectodermal dysplasia 1 (OMIM:218330, 1/10)
- TMEM138 (transmembrane protein 138): Joubert syndrome with oculorenal defect (ORPHA:2318, very frequent); Joubert syndrome 16 (OMIM:614465, 3/11)
- RXYLT1 (ribitol xylosyltransferase 1): Walker-Warburg syndrome (ORPHA:899, very frequent)
- DRAM2 (DNA damage regulated autophagy modulator 2): cone-rod dystrophy 21 (OMIM:616502)
- ARMC9 (armadillo repeat containing 9): Joubert syndrome 30 (OMIM:617622, 2/9)
- CEP19 (centrosomal protein 19): Bardet-Biedl syndrome (ORPHA:110, obligate)
- B4GAT1 (beta-1,4-glucuronyltransferase 1): Walker-Warburg syndrome (ORPHA:899, very frequent)
- VPS4A (vacuolar protein sorting 4 homolog A): cerebellar hypoplasia-intellectual disability-congenital microcephaly-dystonia-anemia-growth retardation syndrome (OMIM:619273, 3/5)
- INTS11 (integrator complex subunit 11): neurodevelopmental disorder with motor and language delay, ocular defects, and brain abnormalities (OMIM:620428, 2/2)
- TMEM237 (transmembrane protein 237): Joubert syndrome with oculorenal defect (ORPHA:2318, very frequent)
- IFT172 (intraflagellar transport 172): Bardet-Biedl syndrome (ORPHA:110, obligate)
- KIAA0586 (KIAA0586): Joubert syndrome with Jeune asphyxiating thoracic dystrophy (ORPHA:397715, occasional)
- BMP4 (bone morphogenetic protein 4): microphthalmia with brain and digit anomalies (OMIM:607932); Microphthalmia with brain and digit anomalies (ORPHA:139471, occasional)
- CEP290 (centrosomal protein 290): Joubert syndrome with oculorenal defect (ORPHA:2318, very frequent); Bardet-Biedl syndrome (ORPHA:110, obligate); Senior-Loken syndrome (ORPHA:3156, very frequent)
- POMT1 (protein O-mannosyltransferase 1): Walker-Warburg syndrome (ORPHA:899, very frequent)
- B3GALNT2 (beta-1,3-N-acetylgalactosaminyltransferase 2): Walker-Warburg syndrome (ORPHA:899, very frequent)
- IFT140 (intraflagellar transport 140): Cranioectodermal dysplasia 5 (OMIM:621180, 1/1); short-rib thoracic dysplasia 9 with or without polydactyly (OMIM:266920, 1/1)
- NPHP1 (nephrocystin 1): Senior-Loken syndrome 1 (OMIM:266900, 5/6); Bardet-Biedl syndrome (ORPHA:110, obligate); Senior-Loken syndrome (ORPHA:3156, very frequent)
- RNU6ATAC (RNA, U6atac small nuclear): Mendez-Johnson immunoneurologic syndrome (OMIM:621585, 1/1)
- PEX26 (peroxisomal biogenesis factor 26): peroxisome biogenesis disorder 7B (OMIM:614873)
- BUD13 (BUD13 spliceosome associated protein): achalasia-progeroid syndrome (OMIM:621123, 2/4)
- CCNQ (cyclin Q): Syndactyly-telecanthus-anogenital and renal malformations syndrome (ORPHA:140952, occasional)
- BBS1 (Bardet-Biedl syndrome 1): Bardet-Biedl syndrome 1 (OMIM:209900); Bardet-Biedl syndrome (ORPHA:110, obligate)
- CSPP1 (centrosome and spindle pole associated protein 1): Joubert syndrome with Jeune asphyxiating thoracic dystrophy (ORPHA:397715, occasional)
- MPV17 (mitochondrial inner membrane protein MPV17): mitochondrial DNA depletion syndrome 6 (hepatocerebral type) (OMIM:256810, 1/1)
- RPGRIP1L (RPGRIP1 like): Joubert syndrome 7 (OMIM:611560)
- PEX16 (peroxisomal biogenesis factor 16): peroxisome biogenesis disorder 8B (OMIM:614877)
- PEX12 (peroxisomal biogenesis factor 12): peroxisome biogenesis disorder type 3B (OMIM:266510)
- PGAP1 (post-GPI attachment to proteins inositol deacylase 1): intellectual disability, autosomal recessive 42 (OMIM:615802, 2/2)
- TMEM218 (transmembrane protein 218): Joubert syndrome 39 (OMIM:619562, 4/4)
- NEK1 (NIMA related kinase 1): short-rib thoracic dysplasia 6 with or without polydactyly (OMIM:263520, very rare)
- IFT54 (intraflagellar transport 54): Senior-Loken syndrome 9 (OMIM:616629); Senior-Loken syndrome (ORPHA:3156, very frequent)
- RLBP1 (retinaldehyde binding protein 1): Newfoundland cone-rod dystrophy (OMIM:607476); Bothnia retinal dystrophy (OMIM:607475)
- BBS12 (Bardet-Biedl syndrome 12): Bardet-Biedl syndrome (ORPHA:110, obligate)
- EFEMP1 (EGF-like fibulin extracellular matrix protein 1): Doyne honeycomb retinal dystrophy (OMIM:126600)
- TUB (TUB bipartite transcription factor): retinal dystrophy and obesity (OMIM:616188, 1/1)
- ZPR1 (ZPR1 zinc finger): growth restriction, hypoplastic kidneys, alopecia, and distinctive facies (OMIM:619321, 1/4)
- PEX10 (peroxisomal biogenesis factor 10): peroxisome biogenesis disorder 6B (OMIM:614871)
- GRN (granulin precursor): neuronal ceroid lipofuscinosis 11 (OMIM:614706, 1/2)
- BBS4 (Bardet-Biedl syndrome 4): Bardet-Biedl syndrome (ORPHA:110, obligate)
- BBS5 (Bardet-Biedl syndrome 5): Bardet-Biedl syndrome (ORPHA:110, obligate)
- BBS7 (Bardet-Biedl syndrome 7): Bardet-Biedl syndrome (ORPHA:110, obligate)
- PEX2 (peroxisomal biogenesis factor 2): peroxisome biogenesis disorder 5B (OMIM:614867)
- DNAJC21 (DnaJ heat shock protein family (Hsp40) member C21): bone marrow failure syndrome 3 (OMIM:617052, 2/8)
- CRYAB (crystallin alpha B): cataract 16 multiple types (OMIM:613763, occasional)
- ANK1 (ankyrin 1): 8p11.2 deletion syndrome (ORPHA:251066, occasional)
- INPP5E (inositol polyphosphate-5-phosphatase E): Joubert syndrome 1 (OMIM:213300); Joubert syndrome with ocular anomaly (ORPHA:220493, very frequent); MORM syndrome (ORPHA:75858, frequent); 1 more
- ERCC6 (ERCC excision repair 6, chromatin remodeling factor): Cockayne syndrome type 3 (ORPHA:90324, very rare)
- MKS1 (MKS transition zone complex subunit 1): Joubert syndrome with ocular anomaly (ORPHA:220493, very frequent); Bardet-Biedl syndrome (ORPHA:110, obligate)
- FKRP (fukutin related protein): Walker-Warburg syndrome (ORPHA:899, very frequent)
- CFAP418 (cilia and flagella associated protein 418): Bardet-Biedl syndrome (ORPHA:110, obligate)
- LRP2 (LDL receptor related protein 2): Donnai-Barrow syndrome (ORPHA:2143, occasional); Donnai-Barrow syndrome (OMIM:222448, 3/17)
- CEP41 (centrosomal protein 41): Joubert syndrome with ocular anomaly (ORPHA:220493, very frequent); Joubert syndrome 15 (OMIM:614464, occasional)
- RNF113A (ring finger protein 113A): trichothiodystrophy 5, nonphotosensitive (OMIM:300953, 1/2)
- NPHP3 (nephrocystin 3): Senior-Loken syndrome (ORPHA:3156, very frequent)
- CLCN3 (Cl-/H+ antiporter 3): neurodevelopmental disorder with hypotonia and brain abnormalities (OMIM:619512, 1/9)
- DAG1 (dystroglycan 1): Muscle-eye-brain disease with bilateral multicystic leucodystrophy (ORPHA:370997, occasional); Walker-Warburg syndrome (ORPHA:899, very frequent); muscular dystrophy-dystroglycanopathy (congenital with brain and eye anomalies), type A9 (OMIM:616538, 2/2)
- LZTFL1 (leucine zipper transcription factor like 1): Bardet-Biedl syndrome (ORPHA:110, obligate)
- TTC8 (tetratricopeptide repeat domain 8): Bardet-Biedl syndrome (ORPHA:110, obligate)

Genes in whose patients this phenotype was looked for and not seen (1):
- POMT1 : muscular dystrophy-dystroglycanopathy (congenital with impaired intellectual development), type B, 1 (OMIM:613155, 0/5)

Further genes annotated to more specific terms (243):
ABCA4 ABHD12 ACBD5 ACOX1 ADAM9 ADGRV1 AGBL5 AHDC1 AHR AIPL1 ALG6 ALPK1 AMACR AP3B2 APTX ARL2 ARL2BP ARL3 ARSG ASPA ATP5F1A ATP5F1D ATP5F1E ATP5MK ATP5PO
ATPAF2 ATXN2 ATXN7 BCS1L BEST1 BRWD1 CACNA1F CACNA2D4 CCDC39 CCDC40 CCNO CDH23 CDH3 CDHR1 CEP78 CERKL CFAP221 CFAP298 CFAP300 CFAP74 CFH CFI CHST6 CLDN19 CLN3
CLRN1 CLXN CNGA1 CNGB1 CNNM4 COQ2 CRB1 CRX CTNNA1 CTSD CWC27 DAW1 DHDDS DHX38 DNAAF1 DNAAF11 DNAAF19 DNAAF2 DNAAF3 DNAAF4 DNAAF5 DNAAF6 DNAH1 DNAH11 DNAH5
DNAH7 DNAH9 DNAI1 DNAI2 DNAJB13 DNAL1 DPAGT1 DRC1 DRC2 DRC4 DYNC2I2 ELOVL4 ESPN EXOSC2 EYS FAM161A FLVCR1 FOXJ1 FSCN2 GAS2L2 GATA3 GGCX GNAT1 GRK1 GUCA1A
GUCA1B GUCY2D HARS1 HGSNAT HK1 HMX1 HSD17B10 HSPD1 HYDIN IDH3B IMPDH1 IMPG1 IMPG2 KCNV2 KIF3B KIF5A KIZ KLC4 KLHL7 LAMB2 LRRC56 MAK MAPKAPK3 MCIDAS MDH2
MERTK MFSD8 MT-ATP6 MT-ATP8 MT-ND1 MT-ND2 MT-ND3 MT-ND4 MT-ND5 MT-ND6 MT-TK MT-TL1 MT-TS2 MT-TV MT-TW MTTP MVK MYO5A MYO6 MYO7A NDUFA1 NDUFA9 NEK10 NEK2 NGLY1
NME5 NME8 NR2E3 NRL ODAD1 ODAD2 ODAD3 ODAD4 OFD1 PANK2 PCARE PCDH15 PCYT1A PDE6A PDE6B PDE6C PDE6G PDE6H PDZD7 PEX1 PEX11B PEX13 PEX14 PEX19 PEX3
PEX5 PEX7 PHYH PITPNM3 PMM2 POC1B POGZ PPP2R3C PRCD PROM1 PRPF3 PRPF31 PRPF4 PRPF6 PRPF8 PRPH2 RAB28 RAX2 RBP3 REEP6 RGR RHO ROM1 RP1 RP1L1
RP2 RP9 RPE65 RPGR RPGRIP1 RPL10 RRM2B RSPH1 RSPH3 RSPH4A RSPH9 SAG SAMD7 SEMA4A SLC35A2 SLC7A14 SNRNP200 SPAG1 SPEF2 SRD5A3 STK36 SYCE1 TELO2 TIMP3 TMEM67
TOPORS TRIP13 TRNT1 TTC12 TTLL5 TULP1 UBE3B UNC119 USH1C USH1G USH2A VPS13B VWA8 WARS2 WHRN ZMYND10 ZNF408 ZNF513

Identifier: HP:0000556
Synonyms: Breakdown of light-sensitive cells in back of eye
Parent terms: is a Abnormal retinal morphology
Child terms with annotated genes: Rod-cone dystrophy (249); Cone/cone-rod dystrophy (54); Chorioretinal dystrophy (3); Macular dystrophy (23); Cone dystrophy (2)
